Kinase: SNRK (SNF related kinase)
Species: Homo sapiens
Database: KEA3, PhosphoNetworks.rawKSI library
Content: substrates found on protein microarrays (PhosphoNetworks)

Substrates (27):
BFAR RGS14 RPA2 ZNF606 SRSF4 CPSF3 POLR3D SOX10 SRXN1 MAPK7 CCM2 OTUD7B MRPL10 NUP133 EIF4A3 RIPK3 MTA1 JADE1 ZNF410 MYRF MED28 RPA1 ASPSCR1 PMF1 SNRPE
FANCF CSRP3
